TG(22:5(4Z,7Z,10Z,13Z,16Z)/20:0/22:6(4Z,7Z,10Z,13Z,16Z,19Z))
Homo sapiens, Harmonizome dataset HMDB Metabolites of Enzymes

Link: http://www.hmdb.ca/metabolites/HMDB54947
Set type: metabolite
Association: protein-metabolite associations by manual literature curation
Measurement: association by literature curation

Genes (34):
APOA1, APOA4, APOA5, APOB, APOC3, APOE, CD36, CEL, CES1, CETP, CPT1A, CPT1B, CPT2, DGAT1, DGAT2, LIPA, LIPC, LIPE, LIPF, LIPG, LPL, MGLL, MOGAT1, MOGAT2, MOGAT3,
MTTP, P4HB, PLB1, PNLIP, PNLIPRP1, PNLIPRP2, PNPLA3, PNPLA4, SLC27A1
